ARNT2 (aryl hydrocarbon receptor nuclear translocator 2)
Homo sapiens, ChEA3 tissue library, skin

Content: genes co-expressed with the factor in samples of this tissue

Co-expressed genes (300):
ZCCHC24, SYT11, KANK2, CEMIP, PLEKHO2, ADGRA2, DAAM2, DRAM1, TNS3, LRRN4CL, PKN1, LAMA4, MXRA8, SYDE1, RASA3, ATP8B2, ARHGEF40, MRGPRF, LAMB2, LOXL1, SEPTIN11, TMEM47, S1PR3, CNTNAP1, S100A4,
TMEM119, AEBP1, TWIST2, VASN, RECK, FBLN5, CUEDC1, PARVA, THY1, CXXC5, CSF1, NFATC4, GYPC, ADAM33, EFEMP2, CLIP3, APBB1, TRIOBP, ARHGEF25, IGFBP4, MAGED2, CD248, EMILIN1, SARM1, MRC2,
FLOT1, DENND5A, PCDHGA12, PDZRN3, PDGFRB, CD99L2, LRP3, SGCD, BACE1, PLXND1, GRIA1, NFASC, EMP3, DDR2, TNFSF12, PCOLCE, ZBTB47, RAB3IL1, DCHS1, LRP1, VIM, ALDH3B1, ANXA6, TTC28, MEIS3,
CORO2B, NID1, MTSS2, LIMS2, PTX3, TUBA1A, COLEC12, MYL9, CYTH3, FZD2, TGFB1I1, CAPN5, PRRX2, TSPAN4, FGFR1, SDC3, FBLN2, FKBP10, EVA1B, FARP1, COL6A2, SERPINE2, MMP2, ADAMTS2, CERCAM,
NES, CREB3L1, SCARF2, MTCL1, C14orf132, PALM, MAP1A, PKD2, NUMBL, TGOLN2, FAM20C, DMPK, EMILIN2, GPR176, LOXL4, ALPK2, TSHZ1, FBXL7, MEGF8, DAB2, TMEM98, SIX5, CD63, NTN1, LMCD1,
TRAM2, ENG, PODN, PIP5K1C, ISLR, MASP1, MAN2B2, LMOD1, GNG2, NID2, ETV5, AKT3, LAYN, TAFA5, COL1A1, COL6A3, PXDN, COL1A2, AMPD2, CDH11, GPSM1, LOX, SWAP70, PNMA8B, KCNK2,
RGMB, SCN1B, COL6A1, BAALC, PLOD3, CLEC11A, RTL8C, MAGED1, TMEM121, MGRN1, GHDC, ST8SIA2, CPZ, ARSB, CTXND1, AHRR, CD99, SSC5D, PTPRS, TNS2, NDN, PDGFRA, SPATA20, TLN1, ANXA5,
ACKR4, GREM2, C1R, CYB5R3, SGSH, LBH, GREM1, DIP2C, PTTG1IP, ADGRD1, VSTM4, PCDHGC3, ST6GALNAC6, NR2F1, CTSB, TMEM204, TMEM248, KIF7, SMPD1, CALHM2, ENPP2, THRA, POU3F3, JAM3, SPRY2,
ADRA2A, ZNF358, GRK5, RCN3, TMEM240, MCRIP1, CLIP2, PAM, MLLT1, RMDN2, SRPX, SOX12, CPQ, COL5A2, IDUA, PNMA2, COL12A1, IRAG1, GGTLC4P, GRID1, CBX6, CUL7, HEG1, C6orf89, RNF130,
CMTM3, PDE4A, IL1R1, SERPINH1, SVEP1, PLOD1, CAVIN3, ABL1, CRTC1, CTIF, CACNA1C, FCGRT, NLGN2, ELFN1, FYN, GNS, TP53I11, PLPPR2, EPDR1, MAGED4B, RXRG, PIP4K2B, ZYX, F10, SNX18,
SOD3, RAB11FIP3, LAMC1, POFUT2, DLC1, ADM, PLEKHA4, COLQ, DIRAS1, CD276, SLC2A10, PLPP3, HSPB7, EHD2, HEXA, REPIN1, SELENOM, PSEN2, ZHX3, SHISA4, PEA15, C1orf216, RCN1, GUSB, TK2,
KCTD20, ITM2C, PCDHGB7, LZTS2, P3H3, BOC, CRTAP, BST1, FSTL1, CCDC188, MGAT1, HHIPL1, LIMK1, HIC1, ZNF428, DENND2A, GJB1, PLEKHG2, MYO1C, PODNL1, NACAD, CCBE1, NEK6, FBN1, TIMP2
